PD004710
Homo sapiens, Probes & Drugs

Targets (5):
- CCNA1 (cyclin A1): biochemical pActivity 7.52
- CCNA2 (cyclin A2): biochemical pActivity 8.37
- CCNB1 (cyclin B1): biochemical pActivity 8.0
- CDK1 (cyclin dependent kinase 1): biochemical pActivity 8.0
- CDK2 (cyclin dependent kinase 2): biochemical pActivity 8.37
